# Wdr5 (WD repeat domain 5)

Organism: Mus musculus
Source: TransmiR v3, ChIP-seq

Level 1: binding at a predicted promoter (104):
mmu-mir-12199, mmu-mir-1942, mmu-mir-23b, mmu-mir-1945, mmu-mir-6380, mmu-mir-505, mmu-mir-12188, mmu-mir-7683, mmu-mir-484, mmu-mir-7658, mmu-mir-5135, mmu-mir-21a, mmu-mir-672, mmu-mir-7227, mmu-mir-3059, mmu-mir-7055, mmu-mir-26a-1, mmu-mir-702, mmu-mir-1970b, mmu-mir-497b, mmu-mir-7671, mmu-mir-24-1, mmu-mir-12178, mmu-mir-7b, mmu-mir-763,
mmu-mir-191, mmu-mir-6369, mmu-mir-6957, mmu-mir-695, mmu-mir-12180, mmu-mir-713, mmu-mir-1956, mmu-mir-6922, mmu-mir-26b, mmu-mir-12191, mmu-mir-187, mmu-mir-8120, mmu-mir-5615-1, mmu-mir-101c, mmu-mir-6982, mmu-mir-12187, mmu-mir-7687, mmu-mir-3960, mmu-mir-6924, mmu-mir-5129, mmu-mir-6930, mmu-mir-511, mmu-mir-7085, mmu-mir-5624, mmu-mir-9b-2,
mmu-mir-101a, mmu-mir-6996, mmu-mir-5104b, mmu-mir-12192, mmu-mir-3083b, mmu-mir-8109, mmu-mir-5620, mmu-mir-6921, mmu-mir-6403, mmu-mir-6951, mmu-mir-1893, mmu-mir-3095, mmu-mir-6974, mmu-mir-425, mmu-mir-8115, mmu-mir-6360, mmu-mir-146b, mmu-mir-12193, mmu-mir-7220, mmu-mir-12197, mmu-mir-1190, mmu-mir-3471-1, mmu-mir-1933, mmu-mir-7091, mmu-mir-1970c,
mmu-mir-5136, mmu-mir-688, mmu-mir-8111, mmu-mir-7032, mmu-mir-12185, mmu-mir-138-2, mmu-mir-92b, mmu-mir-6926, mmu-mir-5106, mmu-mir-592, mmu-mir-6538, mmu-mir-155, mmu-mir-2861, mmu-mir-27b, mmu-mir-7088, mmu-mir-5627, mmu-mir-6896, mmu-mir-6374, mmu-mir-7653, mmu-mir-28a, mmu-mir-8105, mmu-mir-5119, mmu-mir-151, mmu-mir-7012, mmu-mir-339,
mmu-mir-12206, mmu-mir-6236, mmu-mir-8107, mmu-mir-3086

Level 2: binding at a promoter supported by high-throughput data (267):
mmu-mir-3084-1, mmu-mir-7046, mmu-mir-6929, mmu-let-7i, mmu-mir-6908, mmu-mir-6407, mmu-mir-678, mmu-mir-7053, mmu-mir-8102, mmu-mir-6967-2, mmu-mir-7071, mmu-mir-6966, mmu-mir-6992, mmu-mir-6948, mmu-mir-7082, mmu-mir-6898, mmu-mir-6900, mmu-mir-3068, mmu-mir-8112, mmu-mir-6402, mmu-mir-185, mmu-mir-6965, mmu-mir-140, mmu-mir-6947, mmu-mir-1839,
mmu-mir-3535, mmu-mir-3103, mmu-mir-22, mmu-mir-3112, mmu-mir-181b-1, mmu-mir-7650, mmu-mir-9769, mmu-mir-5121, mmu-mir-7672, mmu-mir-3057, mmu-mir-7665, mmu-mir-693, mmu-mir-30e, mmu-mir-6958, mmu-mir-7013, mmu-mir-7021, mmu-mir-219b, mmu-mir-340, mmu-mir-186, mmu-mir-181a-1, mmu-mir-1934, mmu-mir-7075, mmu-mir-1947, mmu-mir-7067, mmu-mir-6769b,
mmu-mir-6946, mmu-mir-345, mmu-mir-6975, mmu-mir-692-1, mmu-mir-5125, mmu-mir-107, mmu-mir-1967, mmu-mir-5122, mmu-mir-7069, mmu-mir-6959, mmu-mir-30a, mmu-mir-7009, mmu-mir-1291, mmu-mir-6967-1, mmu-mir-32, mmu-mir-7669, mmu-mir-7034, mmu-mir-7033, mmu-mir-7059, mmu-mir-8101, mmu-let-7d, mmu-mir-7668, mmu-mir-6952, mmu-mir-7115, mmu-mir-6911,
mmu-mir-7116, mmu-mir-3084-2, mmu-mir-5114, mmu-mir-7008, mmu-mir-7084, mmu-mir-7081, mmu-mir-7089, mmu-mir-671, mmu-mir-3473e, mmu-mir-8114, mmu-mir-29b-1, mmu-mir-6902, mmu-mir-6931, mmu-mir-207, mmu-mir-301b, mmu-mir-148b, mmu-mir-8094, mmu-mir-7675, mmu-mir-7663, mmu-mir-1898, mmu-mir-7646, mmu-mir-29a, mmu-mir-3077, mmu-mir-7219, mmu-mir-3971,
mmu-mir-3101, mmu-mir-7020, mmu-mir-301a, mmu-mir-7070, mmu-mir-1964, mmu-mir-1960, mmu-mir-7060, mmu-mir-6359, mmu-mir-8092, mmu-mir-7648, mmu-mir-706, mmu-mir-7049, mmu-mir-5116, mmu-mir-6979, mmu-let-7f-1, mmu-mir-350, mmu-mir-7036b, mmu-mir-6987, mmu-mir-7119, mmu-mir-6907, mmu-mir-15b, mmu-mir-33, mmu-mir-664, mmu-mir-7038, mmu-mir-3064,
mmu-mir-103-1, mmu-mir-1191a, mmu-mir-3569, mmu-mir-7029, mmu-let-7a-1, mmu-mir-7036a, mmu-mir-6942, mmu-mir-3069, mmu-mir-3062, mmu-mir-320, mmu-mir-6999, mmu-mir-25, mmu-mir-3474, mmu-mir-1982, mmu-mir-106b, mmu-mir-3104, mmu-mir-491, mmu-mir-1892, mmu-mir-3066, mmu-mir-5619, mmu-mir-1306, mmu-mir-1938, mmu-mir-30c-1, mmu-mir-93, mmu-mir-7068,
mmu-mir-103-2, mmu-mir-210, mmu-mir-331, mmu-mir-7674, mmu-mir-3098, mmu-mir-707, mmu-mir-6913, mmu-mir-3618, mmu-mir-3572, mmu-mir-5134, mmu-mir-7052, mmu-mir-5100, mmu-mir-5107, mmu-mir-101b, mmu-mir-6988, mmu-mir-7079, mmu-mir-30d, mmu-mir-128-1, mmu-mir-7064, mmu-mir-7048, mmu-mir-1930, mmu-mir-6418, mmu-mir-7054, mmu-mir-130b, mmu-mir-568,
mmu-mir-6954, mmu-mir-719, mmu-mir-6970, mmu-mir-7028, mmu-mir-5113, mmu-mir-6955, mmu-mir-6990, mmu-mir-7024, mmu-mir-872, mmu-mir-6899, mmu-mir-6904, mmu-mir-7027, mmu-mir-3094, mmu-mir-30c-2, mmu-mir-877, mmu-mir-6910, mmu-mir-7002, mmu-mir-709, mmu-mir-3473g, mmu-mir-5621, mmu-mir-324, mmu-mir-1950, mmu-mir-361, mmu-mir-7647, mmu-mir-704,
mmu-mir-697, mmu-mir-686, mmu-mir-7051, mmu-mir-6984, mmu-mir-6897, mmu-mir-7073, mmu-mir-7661, mmu-mir-6912, mmu-mir-1929, mmu-mir-7042, mmu-mir-3082, mmu-mir-1198, mmu-mir-6943, mmu-mir-6928, mmu-mir-342, mmu-mir-5622, mmu-mir-6998, mmu-mir-423, mmu-mir-7a-1, mmu-mir-343, mmu-mir-744, mmu-mir-3473d, mmu-mir-6933, mmu-mir-6516, mmu-mir-1192,
mmu-mir-16-2, mmu-mir-3091, mmu-mir-7237, mmu-mir-698, mmu-mir-6345, mmu-mir-6399, mmu-mir-7017, mmu-mir-677, mmu-mir-8098, mmu-mir-7670, mmu-mir-6936, mmu-mir-6905, mmu-mir-6977, mmu-mir-5133, mmu-mir-7652, mmu-mir-8118, mmu-mir-6986, mmu-mir-6541, mmu-mir-6971, mmu-mir-7037, mmu-mir-3076, mmu-mir-7667, mmu-mir-6960, mmu-mir-1951, mmu-mir-7090,
mmu-mir-6976, mmu-mir-7061, mmu-mir-8093, mmu-mir-7092, mmu-mir-1843b, mmu-mir-3061, mmu-mir-7682, mmu-mir-7019, mmu-mir-6371, mmu-mir-7003, mmu-mir-7026, mmu-mir-761, mmu-mir-7225, mmu-mir-1894, mmu-mir-6916, mmu-mir-1958, mmu-mir-7065
